Organism: Homo sapiens
Source: Harmonizome dataset HMDB Metabolites of Enzymes
Set type: metabolite
Association: protein-metabolite associations by manual literature curation
Measurement: association by literature curation

Genes (34):
- APOA4 (apolipoprotein A4)
- PNPLA4 (patatin like domain 4, phospholipase and triacylglycerol lipase)
- DGAT2 (diacylglycerol O-acyltransferase 2)
- LIPA (lipase A, lysosomal acid type)
- LPL (lipoprotein lipase)
- LIPG (lipase G, endothelial type)
- MOGAT2 (monoacylglycerol O-acyltransferase 2)
- APOA1 (apolipoprotein A1)
- PNLIPRP2 (pancreatic lipase related protein 2 (gene/pseudogene))
- MGLL (monoglyceride lipase)
- PNLIPRP1 (pancreatic lipase related protein 1)
- MOGAT1 (monoacylglycerol O-acyltransferase 1)
- APOA5 (apolipoprotein A5)
- APOE (apolipoprotein E)
- LIPE (lipase E, hormone sensitive type)
- PLB1 (phospholipase B1)
- APOB (apolipoprotein B)
- LIPC (lipase C, hepatic type)
- CPT1A (carnitine palmitoyltransferase 1A)
- MOGAT3 (monoacylglycerol O-acyltransferase 3)
- CEL (carboxyl ester lipase)
- CPT1B (carnitine palmitoyltransferase 1B)
- CES1 (carboxylesterase 1)
- PNPLA3 (patatin like domain 3, 1-acylglycerol-3-phosphate O-acyltransferase)
- SLC27A1 (solute carrier family 27 member 1)
- MTTP (microsomal triglyceride transfer protein)
- PNLIP (pancreatic lipase)
- CPT2 (carnitine palmitoyltransferase 2)
- DGAT1 (diacylglycerol O-acyltransferase 1)
- CD36 (CD36 molecule (CD36 blood group))
- APOC3 (apolipoprotein C3)
- CETP (cholesteryl ester transfer protein)
- P4HB (prolyl 4-hydroxylase subunit beta)
- LIPF (lipase F, gastric type)

Set: TG(18:2(9Z,12Z)/20:2n6/18:2(9Z,12Z))
Link: http://www.hmdb.ca/metabolites/HMDB52651
